Disease: Restlessness
Species: Homo sapiens
Database: DisGeNET, all sources
UMLS: C3887611
Class: Sign or Symptom

Score 0.1 to 0.3 (1):
HGSNAT

Score below 0.1, mostly text-mined (8):
- AMY1A (amylase alpha 1A)
- AMY1B (amylase alpha 1B)
- AMY1C (amylase alpha 1C)
- DNTT (DNA nucleotidylexotransferase)
- IRS1 (insulin receptor substrate 1)
- REST (RE1 silencing transcription factor)
- SLC6A3 (solute carrier family 6 member 3)
- LIN28A (lin-28 RNA binding posttranscriptional regulator A)
